MEF2B (myocyte enhancer factor 2B)
Homo sapiens, ChEA3 tissue library, cervix

Content: genes co-expressed with the factor in samples of this tissue

Co-expressed genes (300):
OTX1, ATN1, ALG3, IQSEC2, B4GALT3, LPAR2, RTL8A, ORAI1, KRTAP5-1, MLF2, ADAMTSL5, FCHO1, FBXL16, PPIB, GRIN2D, METTL26, AC112497.1, AMHR2, CLDND2, SAMD10, CCER2, LMAN2, RP11-5A19.5, DLX4, C6orf136,
PLPPR2, PEMT, PRRT1, CAMSAP3, PIERCE1, VKORC1, MIF, NR2F6, HEY2, ASIC3, CDC37, RAB40C, ZNF579, RRAS, SOX12, EMC6, RNF44, CCNO, MRPL4, PYCR1, BARX1, HOXC13, AGPAT1, YIPF2, SETD1A,
ITPKA, AC006011.4, LHPP, RTN4RL2, EFNA2, WBP2, ZG16B, ATP6V0C, ZNF385A, MMP15, ANKRD13B, FAM131C, BCKDK, ENTREP3, CCDC124, C19orf73, MBD6, CALY, LTBR, HSD17B1P1, DMTN, IMPDH1, TMEM147, CARM1, DNAAF3,
NR1H2, ANO8, REEP6, ATP5MF-PTCD1, BTBD2, MBOAT7, OAF, RAD23A, CRTC2, RP1-4G17.5, SMIM45, TEAD4, INO80E, REPIN1, BSG, NRGN, TUFM, SOX18, GRINA, ARL8A, GDPD3, PPM1J, SSTR5, RHOT1P3, TRAP1,
RAB11B, CTXN1, SF3A2, RTL8C, INO80B, SPATC1L, DDX54, CCDC116, SAMD1, GDI1, KCNQ4, MED25, LRRC26, NICOL1, FRS3, ENTPD2, CAMK2N2, RNF126, LGALS3BP, AUP1, PRR14, FAM167B, MCRIP2P1, PRKCSH, CCDC166,
RP11-80H5.5, FAM171A2, FXYD5, DDA1, ZNF768, EFNA3, NME4, NXPH4, PEX14, AC068134.10, FKBP8, B4GALT2, POMGNT2, KDELR1, CYBA, TMEM37, RPS11, RTN2, RP13-128O4.3, CDC34, MAP2K7, MPV17L2, TRIP10, IGSF8, TMUB1,
MNX1, HMG20B, NDUFB10, CRYBB3, WBP1LP2, BPIFB4, PCGF2, ROGDI, CHERP, S1PR5, ZNRF2P1, UCN, IRF3, CCDC137, EMD, TMEM214, ZNF296, SLC25A6, FAAHP1, SAP25, CLDN9, DNAAF5, RPL36, YIPF3, SLC25A39,
STX10, CTD-2587H24.4, PRICKLE3, ADM5, MATK, ZNF358, TMEM92, GADD45GIP1, AKT1S1, CBX2, ZNF653, C1QL1, AC005077.14, CLPP, KLF18, CDPF1, CTU1, PTPN23, PDGFB, CPLX1, TLE5, CDR2L, YJEFN3, RPL18, ZIC2,
RP11-474G23.1, MRPS34, UNC119, DLX3, NLGN3, MAP1S, FAM234A, FAM78A, DDX41, GPR108, RNF208, SH2B2, AKAP17A, SDF2L1, RP11-156P1.2, ZC3H18, BBLN, NPRL3, SRPRA, NOC4L, TRIR, TCF3, PCSK4, TSR3, MEN1,
RP11-566K11.2, CBX8, DRD4, UBE2M, MAP3K10, FURIN, SGTA, UBE2O, ZNF777, ZNF524, CCDC102A, IDH3G, SLC25A22, MRPL38, HSPBP1, GNMT, CNN2P9, AC003006.7, SGCA, GPX4, TESK1, BORCS8-MEF2B, MPG, RP11-618P17.4, RP11-342M3.2,
FBRSL1, TAF6, P2RX6P, MADCAM1, RAB5C, PRKCG, PCBD1, PPAN-P2RY11, SIGMAR1, ATP5MC2, HPD, RRP9, DNMT3B, PODXL2, NKX2-8, BCL9, HAPLN2, TMCC2, EIF3G, GORASP1, TNNI3, NFKBIL1, ABCD1, CRIP1, SPACDR,
PPP1R14D, HYAL3, SLC25A28, PARP3, MRPL28, UBQLN4P1, AC009299.5, MRPL41, SCYL1, STRA13, GJD3, ISOC2, SHD, CPTP, RP11-977G19.10, NMRAL1, CNOT3, CACNG3, ZYX, GFY, ST6GALNAC4, TTC9B, UBQLN4, PRR12, PELP1
